Organism: Homo sapiens
Source: Enrichr library DisGeNET
Set type: genes associated with a disease
Resource: https://www.disgenet.org

Genes (17):
- ARF4 (ARF GTPase 4)
- B9D1 (B9 domain containing 1)
- CC2D2A (coiled-coil and C2 domain containing 2A)
- CYS1 (cystin 1)
- DNAAF1 (dynein axonemal assembly factor 1)
- GLIS3 (GLIS family zinc finger 3)
- GPSM1 (G protein signaling modulator 1)
- MKS1 (MKS transition zone complex subunit 1)
- NEK8 (NIMA related kinase 8)
- NPHP3 (nephrocystin 3)
- PKD2 (polycystin 2, transient receptor potential cation channel)
- PRKD1 (protein kinase D1)
- RPGRIP1L (RPGRIP1 like)
- STX11 (syntaxin 11)
- TBC1D32 (TBC1 domain family member 32)
- TFAP2A (transcription factor AP-2 alpha)
- TMEM67 (transmembrane protein 67)

Gene set: Congenital cystic kidney disease
